Organism: Homo sapiens
Source: ChEA3 tissue library, retina
Content: genes co-expressed with the factor in samples of this tissue

Co-expressed genes (300):
FGGY, EFCAB6, NEK10, CCDC91, NEGR1, CCDC148, METTL25, MCF2L2, KIAA0825, DGKB, GRM7, NAPG, SLC25A16, SLC35F4, TCTN2, TBC1D32, SDCCAG8, POFUT3, ALG10B, PKHD1, EIF4E, SLC7A14, RANBP17, METTL6, HYDIN,
STK33, UNC80, TCEANC, TMEM67, PCCA, ATE1, TMEM266, ASAH2B, WDR89, ZNF487, ARHGAP26, XKR9, AK9, AFG1L, CSMD1, DDX60L, RP11-755J8.1, DNAAF4, SCLT1, ABCA13, WDR31, CDKL5, VPS13B, TEX9, ZNF37A,
SFXN5, ZNF441, CFAP221, PKD1L1, SBSPON, DNAI4, ACYP2, FAM151B, GABRB2, CD47, PPM1K, ZNF568, CATSPERE, HACE1, GLRA3, BEND6, PCBD2, AP4S1, SCRG1, MTPAP, LYRM7, BP-21201H5.1, CAPS2, ZNF365, RP11-515E23.1,
MATN1, PDE12, LRTOMT, LNPEP, GPR75, FER, BBS5, SPEF2, ZNF780A, NPHP1, SCD5, STK3, LRRC57, ZNF44, NEK1, KIF27, DNAH6, MDH1B, ETFBKMT, CCSER1, KPNA5, ADAM32, TTC39B, ANKAR, SPATA7,
WDPCP, RNF115, CCDC66, BCLAF3, LRIG2, RFTN2, UBXN2A, RNFT2, KHDRBS2, COL28A1, SEC14L6, AMN1, METTL15, ANKRD26P3, CDKL3, INTU, DNHD1, UGGT2, TSEN2, NDUFA9, ALDH2, ASB3, CACNB4, IFT38, PTH2R,
BCO2, CFAP69, HLA-DOA, PLEKHA5, ANKS1B, PLEKHA3, FAM228B, PUS7L, USP17L11, SNTG2, IRAK1BP1, COG6, CCDC171, PXYLP1, PCDHGA8, RPS6KA5, RP11-568K15.1, REV3L, NME7, POLN, FBXL13, CFAP54, LCLAT1, CFAP251, ZNF268,
INSL6, USP33, ZNF470, USP37, CSPP1, NDUFS1, RP11-111M22.2, CALB1, FPGT-TNNI3K, CCDC180, ZBTB16, DNAH9, SPATA17, DNAH10, HTR4, PDCD6IPP2, STK31, ZNF557, TBCK, CTXND1, CCDC62, PWWP2AP1, FUT3, THUMPD1, CCDC144BP,
GABPB2, DNAH12, ORC4, DPY19L2P2, ACBD7, TBC1D31, YIPF4, GAN, KIF6, CCDC144A, CEP43, TMEM116, RP11-484L7.2, TTC41P, ANKS3, WHAMMP2, MCPH1, CORIN, PLEKHD1, ZC3H6, MTO1, ZNF480, SUCLG2P4, SLC9B1, ANKRD42,
NTRK3, BBS9, CYB5R4, CACNA1D, ODF2L, SHPRH, CSTPP1, FADS6, CHMP1B2P, TMEM220, NAALADL2, PTPN20, LYST, L2HGDH, ALG11, DNAH2, PACRGL, ATP9B, IGFL2, HYCC2, ZNF585B, REL, GIMAP1, ZNF562, PGM5P2,
XKR4, KIAA1328, CYP3A5, GRM5, ABHD12B, SLC2A5, BDH1, HACD4, CEP112, ZNF471, GALR1, C12orf56, ZNF442, ERVW-1, ADH4, ZNF506, CCT6B, MCM9, ABCA9, SLC3A1, ANKRD36BP2, ZC3H11D, CCDC146, ZNF490, GABRA4,
TPH2, CDC14A, FSIP2, PRLHR, FBXO15, KCNJ5, MTCYBP14, XAF1, RPAP2, CLLU1, ABCA6, RP11-536C10.3, AP002962.1, CCDC90B, SIGLEC10, CCDC122, FRK, LST1, HNRNPA1P54, TMC2, CDK4P1, GBP4, RP11-453N18.1, SIGLEC8, FLACC1,
PDE11A, RP11-176H8.1, OR7A5, RP11-74M13.4, ATP5F1AP10, OR11A1, GOLGA2P11, BTBD9, KCNJ6, SLC11A1, CYP46A1, SAMD3, MYLK3, MTRFR, B4GALNT2, FCRL5, DCHS2, IRAG2, SPATA6L, RGS13, TMEM212, SHISA9, MGAT4C, LDHAL6CP, CCDC7

Transcription factor: PRDM5 (PR/SET domain 5)
